Gene list: pax9
Organism: Homo sapiens
Source: Harmonizome dataset GeneRIF Biological Term Annotations
Set type: biological term
Association: gene-biological term associations from literature-supported statements describing functions of genes
Measurement: association by literature curation
paired box 9. This gene is a member of the paired box (PAX) family of transcription factors. Members of this gene family typically contain a paired box domain, an octapeptide, and a paired-type homeodomain. These genes play critical roles during fetal development and cancer growth. The specific function of the paired box 9 gene is unknown but it may involve development of stratified squamous epithelia as well as various organs and skeletal elements. [provided by RefSeq, Jul 2008] (NCBI Entrez Gene Database, 5083)

Genes (15):
- AXIN2 (axin 2)
- COL1A2 (collagen type I alpha 2 chain)
- EDA (ectodysplasin A)
- EDARADD (EDAR associated via death domain)
- FOXG1 (forkhead box G1)
- IRF6 (interferon regulatory factor 6)
- KDM5B (lysine demethylase 5B)
- MSX1 (msh homeobox 1)
- NKX2-1 (NK2 homeobox 1)
- NKX3-2 (NK3 homeobox 2)
- PAX9 (paired box 9)
- SPRY2 (sprouty RTK signaling antagonist 2)
- SPRY4 (sprouty RTK signaling antagonist 4)
- TGFA (transforming growth factor alpha)
- WNT10A (Wnt family member 10A)
